microRNA set: GCAGGUU
Species: Homo sapiens
Database: miEAA, miRBase Seed family mature

microRNAs (1):
- hsa-miR-657
